Organism: Homo sapiens
Source: miEAA, miRPathDB GO Biological process mature

microRNAs (5):
- hsa-miR-9-5p
- hsa-miR-1-3p
- hsa-miR-4295
- hsa-miR-130a-3p
- hsa-miR-301b-3p

microRNA set: iron ion transport
